Organism: Mus musculus
Source: Alliance of Genome Resources curated wild-type expression (part 1 of 3)
Aspect: anatomical structure
Further genes annotated only to more specific terms: 787

Genes expressed here (1445):
- 2310057M21Rik: (TS23, RNA in situ) PMID:21267068
- 4921524J17Rik: (TS23, RNA in situ) PMID:21267068
- 9130024F11Rik: (TS22, RNA in situ) PMID:14681479; (TS22, RNA in situ) PMID:17953485
- A530013C23Rik: (TS23, RNA in situ) PMID:21267068
- Aars1: (TS22, RNA in situ) PMID:14681479
- Aass: (TS22, RNA in situ) PMID:14681479
- Abcc4 (ATP-binding cassette, sub-family C member 4): (TS22, RNA in situ) PMID:14681479
- Abcc9: (TS22, RNA in situ) PMID:14681479
- Abcd1: (TS22, RNA in situ) PMID:14681479
- Abcd3: (TS22, RNA in situ) PMID:14681479
- Abcf2: (TS22, RNA in situ) PMID:14681479
- Abracl: (TS22, RNA in situ) PMID:14681479
- Abt1: (TS22, RNA in situ) PMID:14681479
- Abtb2: (TS23, RNA in situ) PMID:21267068
- Acaa1a: (TS22, RNA in situ) PMID:14681479
- Acacb: (TS22, RNA in situ) PMID:14681479
- Acad8: (TS22, RNA in situ) PMID:14681479
- Acad9 (acyl-Coenzyme A dehydrogenase family, member 9): (TS22, RNA in situ) PMID:14681479
- Acadm: (TS22, RNA in situ) PMID:14681479
- Acan: (TS23, RNA in situ) PMID:21267068
- Acly (ATP citrate lyase): (TS22, RNA in situ) PMID:14681479
- Aco2: (TS22, RNA in situ) PMID:14681479
- Acot6: (TS23, RNA in situ) PMID:21267068
- Acsbg1: (TS23, RNA in situ) PMID:21267068
- Acsl1 (acyl-CoA synthetase long-chain family member 1): (TS22, RNA in situ) PMID:14681479
- Acsm5: (TS23, RNA in situ) PMID:21267068
- Acss1: (TS22, RNA in situ) PMID:14681479
- Actc1: (TS22, RNA in situ) PMID:14681479
- Actr10: (TS22, RNA in situ) PMID:14681479
- Actrt2 (actin-related protein T2): (TS23, RNA in situ) PMID:21267068
- Acvr1 (activin A receptor, type 1): (TS20, RNA in situ) PMID:7577669
- Acvr1b: (TS20, RNA in situ) PMID:7577669
- Adam12: (TS23, RNA in situ) PMID:21267068
- Adamts15: (TS21, RNA in situ) PMID:24220035; (TS22, immunohistochemistry) PMID:24220035; 1 more
- Adamtsl2: (TS25, RNA in situ) PMID:17509843
- Adar: (TS22, RNA in situ) PMID:14681479
- Adarb2: (TS22, RNA in situ) PMID:14681479
- Adcy1: (TS22, RNA in situ) PMID:14681479
- Adcy2: (TS22, RNA in situ) PMID:14681479
- Adcy3: (TS22, RNA in situ) PMID:14681479
- Adcy6 (adenylate cyclase 6): (TS22, RNA in situ) PMID:14681479
- Adcy7: (TS22, RNA in situ) PMID:14681479
- Adcy9: (TS22, RNA in situ) PMID:14681479
- Adgra3: (TS23, RNA in situ) PMID:21267068
- Adgrd1 (adhesion G protein-coupled receptor D1): (TS28, RT-PCR) PMID:31202927
- Adh7: (TS22, RNA in situ) PMID:14681479
- Adk: (TS22, RNA in situ) PMID:14681479
- Adrm1: (TS23, RNA in situ) PMID:21267068
- Adsl: (TS22, RNA in situ) PMID:14681479
- Aebp1: (TS22, RNA in situ) PMID:14681479
- Aff1: (TS23, RNA in situ) PMID:9365243; (TS21, RNA in situ) PMID:9365243
- Aff3: (TS22, RNA in situ) PMID:14681479
- Aff4: (TS22, RNA in situ) PMID:14681479
- Agt: (TS23, RNA in situ) PMID:21267068
- Ahcy: (TS22, RNA in situ) PMID:14681479
- AI606473: (TS22, RNA in situ) PMID:14681479
- Aire: (TS22, RNA in situ) PMID:14681479
- Ak3: (TS22, RNA in situ) PMID:14681479
- Ak4: (TS22, RNA in situ) PMID:14681479
- Akr1b1 (aldo-keto reductase family 1 member B): (TS22, RNA in situ) PMID:14681479
- Alcam: (TS21, RNA in situ) PMID:10906467
- Aldh18a1: (TS22, RNA in situ) PMID:14681479
- Aldh1a2: (TS22, RNA in situ) PMID:14681479
- Aldh7a1: (TS22, RNA in situ) PMID:14681479
- Aldh9a1: (TS22, RNA in situ) PMID:14681479
- Aldoa: (TS22, RNA in situ) PMID:14681479; (TS22, RNA in situ) PMID:17626619
- Alg2: (TS22, RNA in situ) PMID:14681479
- Alpl: (TS22, RNA in situ) PMID:14681479
- Alx3 (aristaless-like homeobox 3): (TS22, RNA in situ) PMID:14681479
- Alx4: (TS22, RNA in situ) PMID:14681479
- Amdhd2: (TS22, RNA in situ) PMID:14681479
- Amotl2 (angiomotin-like 2): (TS23, RNA in situ) PMID:21267068
- Angpt2: (TS19, RT-PCR) PMID:19164599
- Angptl1: (TS23, RNA in situ) PMID:21267068
- Angptl2: (TS23, RNA in situ) PMID:21267068
- Ano1: (TS22, RNA in situ) PMID:14681479
- Anpep: (TS22, RNA in situ) PMID:14681479
- Anxa11: (TS22, RNA in situ) PMID:14681479
- Aoc1l3: (TS23, RNA in situ) PMID:21267068
- Ap2b1: (TS22, RNA in situ) PMID:14681479
- Ap2m1: (TS22, RNA in situ) PMID:14681479
- Apba2: (TS23, RNA in situ) PMID:21267068; (TS22, RNA in situ) PMID:14681479
- Apc2: (TS23, RNA in situ) PMID:21267068
- Apobec3: (TS22, RNA in situ) PMID:14681479
- Apoe: (TS22, RNA in situ) PMID:14681479
- App: (TS22, RNA in situ) PMID:14681479
- Aprt: (TS22, RNA in situ) PMID:14681479
- Aqp1: (TS23, RNA in situ) PMID:21267068
- Arf3: (TS22, RNA in situ) PMID:14681479
- Arf4: (TS23, RNA in situ) PMID:21267068
- Arfgap1: (TS23, RNA in situ) PMID:21267068
- Arg2: (TS22, RNA in situ) PMID:14681479
- Arhgap11a: (TS22, RNA in situ) PMID:14681479
- Arhgap12: (TS23, RNA in situ) PMID:21267068
- Arhgap24: (TS23, RNA in situ) PMID:21267068
- Arhgap27 (Rho GTPase activating protein 27): (TS23, RNA in situ) PMID:21267068
- Arhgap5: (TS22, RNA in situ) PMID:17953485; (TS22, RNA in situ) PMID:14681479
- Arid1b: (TS22, RNA in situ) PMID:14681479
- Armh4: (TS23, RNA in situ) PMID:21267068
- Arnt: (TS21, RNA in situ) PMID:12502753
- Art1: (TS22, RNA in situ) PMID:14681479
- Arx: (TS22, RNA in situ) PMID:14681479; (TS22, RNA in situ) PMID:17953485
- Asb4: (TS22, RNA in situ) PMID:14681479; (TS23, RNA in situ) PMID:21267068
- Ascl2: (TS22, RNA in situ) PMID:14681479; (TS23, RNA in situ) PMID:21267068
- Asl: (TS22, RNA in situ) PMID:14681479
- Aspa: (TS22, RNA in situ) PMID:14681479
- Ass1: (TS22, RNA in situ) PMID:14681479
- Atf6b: (TS22, RNA in situ) PMID:14681479
- Atp1b4: (TS22, RNA in situ) PMID:14681479
- Atp5f1d: (TS22, RNA in situ) PMID:14681479
- Atp5mf (ATP synthase membrane subunit f): (TS22, RNA in situ) PMID:14681479
- Atp5mg: (TS22, RNA in situ) PMID:14681479
- Atp6v0a1: (TS22, RNA in situ) PMID:14681479
- Atp6v0a2: (TS22, RNA in situ) PMID:14681479; (TS23, RNA in situ) PMID:21267068
- Atp6v0a4: (TS22, RNA in situ) PMID:14681479
- Atp6v0c: (TS22, RNA in situ) PMID:14681479
- Atp6v0d1: (TS22, RNA in situ) PMID:14681479
- Atp6v0d2 (ATPase, H+ transporting, lysosomal V0 subunit D2): (TS22, RNA in situ) PMID:14681479
- Atp7b: (TS22, RNA in situ) PMID:14681479
- Atp8a1: (TS22, RNA in situ) PMID:14681479
- Atp8b2: (TS23, RNA in situ) PMID:21267068
- Atxn1: (TS26, RNA in situ) PMID:8789437; (TS22, RNA in situ) PMID:8789437; 1 more
- Auts2: (TS22, RNA in situ) PMID:14681479
- Avp: (TS22, RNA in situ) PMID:17953485; (TS22, RNA in situ) PMID:14681479
- Azin2: (TS22, RNA in situ) PMID:14681479
- B3galt2: (TS23, RNA in situ) PMID:21267068
- B3gat3: (TS22, RNA in situ) PMID:14681479
- B3gnt7: (TS22, RNA in situ) PMID:14681479
- B4galt3: (TS22, RNA in situ) PMID:14681479
- B830012L14Rik: (TS23, RNA in situ) PMID:21706278
- Bambi: (TS23, RNA in situ) PMID:21267068; (TS22, RNA in situ) PMID:14681479
- Bcan (brevican): (TS22, RNA in situ) PMID:14681479; (TS22, RNA in situ) PMID:17953485
- Bcat1: (TS22, RNA in situ) PMID:14681479
- Bcat2: (TS22, RNA in situ) PMID:14681479
- Bcl9l: (TS23, RNA in situ) PMID:21267068
- Bdh2: (TS22, RNA in situ) PMID:14681479
- Bglap3: (TS28, RT-PCR) PMID:31202927
- Bhlhb9: (TS23, RNA in situ) PMID:21267068
- Bhlhe22: (TS22, RNA in situ) PMID:14681479
- Birc5 (baculoviral IAP repeat-containing 5): (TS22, RNA in situ) PMID:14681479
- Bmp3: (TS23, RNA in situ) PMID:21267068
- Bmp4: (TS20, immunohistochemistry) PMID:20807528; (TS20, RNA in situ) PMID:20807528; 2 more
- Bmp7: (TS20, RNA in situ) PMID:7605753
- Bmpr1a: (TS22, RNA in situ) PMID:14681479
- Brpf3: (TS23, RNA in situ) PMID:21267068
- Brwd1: (TS22, RNA in situ) PMID:14681479; (TS20, immunohistochemistry) PMID:12889071
- Btbd3: (TS23, RNA in situ) PMID:21267068
- Btg3: (TS22, RNA in situ) PMID:14681479
- C1qtnf1: (TS23, RNA in situ) PMID:21267068
- C1qtnf2: (TS23, RNA in situ) PMID:21267068
- Ca1: (TS22, RNA in situ) PMID:14681479
- Ca11: (TS22, RNA in situ) PMID:14681479
- Ca12: (TS22, RNA in situ) PMID:14681479
- Ca14: (TS22, RNA in situ) PMID:14681479
- Ca15 (carbonic anhydrase 15): (TS22, RNA in situ) PMID:14681479
- Ca2: (TS22, RNA in situ) PMID:14681479
- Ca3: (TS22, RNA in situ) PMID:14681479
- Ca8: (TS22, RNA in situ) PMID:14681479
- Cadps2: (TS23, RNA in situ) PMID:21267068
- Calcb: (TS22, RNA in situ) PMID:14681479
- Calm1: (TS22, RNA in situ) PMID:14681479
- Calm2: (TS22, RNA in situ) PMID:14681479
- Calm3: (TS22, RNA in situ) PMID:14681479
- Caly: (TS23, RNA in situ) PMID:21267068
- Camk2g: (TS22, RNA in situ) PMID:14681479
- Cant1: (TS22, RNA in situ) PMID:14681479
- Cars1: (TS22, RNA in situ) PMID:14681479
- Cat (catalase): (TS22, RNA in situ) PMID:14681479
- Cbfb: (TS22, RNA in situ) PMID:14681479
- Cbr3: (TS22, RNA in situ) PMID:14681479
- Cck: (TS22, RNA in situ) PMID:14681479; (TS22, RNA in situ) PMID:17953485
- Ccl27a: (TS23, RNA in situ) PMID:21267068
- Ccl27al: (TS23, RNA in situ) PMID:21267068
- Ccn1: (TS21, immunohistochemistry) PMID:9441684
- Ccn2: (TS23, RNA in situ) PMID:21267068
- Ccn4: (TS23, RNA in situ) PMID:21267068
- Ccnd2: (TS22, RNA in situ) PMID:14681479
- Ccnl2: (TS22, RNA in situ) PMID:14681479
- Cd248: (TS23, RNA in situ) PMID:21267068
- Cd36: (TS23, RNA in situ) PMID:21267068
- Cd38: (TS22, RNA in situ) PMID:14681479
- Cd44: (TS23, RNA in situ) PMID:21267068
- Cd59a: (TS23, RNA in situ) PMID:21267068
- Cd70: (TS23, RNA in situ) PMID:21267068
- Cd9: (TS23, RNA in situ) PMID:21267068
- Cda: (TS22, RNA in situ) PMID:14681479
- Cdc14a: (TS22, RNA in situ) PMID:14681479
- Cdca7: (TS22, RNA in situ) PMID:14681479
- Cdh10: (TS22, RNA in situ) PMID:14681479
- Cdh11 (cadherin 11): (TS22, RNA in situ) PMID:14681479
- Cdh13: (TS22, RNA in situ) PMID:14681479; (TS22, RNA in situ) PMID:17953485
- Cdh2: (TS23, RNA in situ) PMID:21267068; (TS22, RNA in situ) PMID:14681479
- Cdh20: (TS22, RNA in situ) PMID:14681479
- Cdh3: (TS22, RNA in situ) PMID:14681479
- Cdh4: (TS22, RNA in situ) PMID:14681479
- Cdh6: (TS22, RNA in situ) PMID:14681479
- Cdh8: (TS22, RNA in situ) PMID:17953485; (TS22, RNA in situ) PMID:14681479
- Cdk1: (TS22, RNA in situ) PMID:14681479
- Cdk14: (TS22, RNA in situ) PMID:14681479
- Cdk4: (TS22, RNA in situ) PMID:14681479
- Cdkl4: (TS23, RNA in situ) PMID:21267068
- Cdkn1a: (TS22, RNA in situ) PMID:14681479
- Cdkn1c: (TS22, RNA in situ) PMID:14681479
- Cdkn3: (TS23, RNA in situ) PMID:21267068
- Cdo1: (TS22, RNA in situ) PMID:14681479
- Cdon: (TS21, RNA in situ) PMID:10974670
- Cebpz: (TS23, RNA in situ) PMID:21267068
- Cenps: (TS23, RNA in situ) PMID:21267068
- Cep152: (TS23, RNA in situ) PMID:21267068
- Cep19: (TS23, RNA in situ) PMID:21267068
- Cerk: (TS22, RNA in situ) PMID:14681479
- Cfap119: (TS23, RNA in situ) PMID:21267068
- Cfap410: (TS22, RNA in situ) PMID:14681479
- Cfap97d2: (TS23, RNA in situ) PMID:21267068
- Cflar: (TS23, RNA in situ) PMID:21267068
- Chaf1b: (TS22, RNA in situ) PMID:14681479
- Chat: (TS22, RNA in situ) PMID:14681479
- Chi3l1 (chitinase 3 like 1): (TS22, RNA in situ) PMID:14681479
- Chrd: (TS22, RNA in situ) PMID:14681479; (TS20, RNA in situ) PMID:20807528; 1 more
- Chrdl1 (chordin-like 1): (TS20, RNA in situ) PMID:18789316; (TS21, RNA in situ) PMID:11118896
- Chrdl2: (TS20, RNA in situ) PMID:18789316
- Chrm2: (TS23, RNA in situ) PMID:21267068
- Chrm3: (TS22, RNA in situ) PMID:14681479
- Chrnb2: (TS22, RNA in situ) PMID:14681479
- Chrnb4: (TS22, RNA in situ) PMID:17953485; (TS22, RNA in situ) PMID:14681479
- Chst11: (TS22, RNA in situ) PMID:14681479
- Chst13: (TS22, RNA in situ) PMID:14681479
- Chst15: (TS22, RNA in situ) PMID:14681479
- Chst5: (TS22, RNA in situ) PMID:14681479
- Chsy1: (TS22, RNA in situ) PMID:14681479
- Cit (citron): (TS23, RNA in situ) PMID:21267068
- Cited2: (TS22, RNA in situ) PMID:14681479
- Ckb: (TS22, RNA in situ) PMID:14681479
- Ckmt1: (TS22, RNA in situ) PMID:14681479
- Clca3a1: (TS23, RNA in situ) PMID:21267068
- Clcn2: (TS23, RNA in situ) PMID:21267068
- Clmb: (TS23, RNA in situ) PMID:21267068
- Clu (clusterin): (TS22, RNA in situ) PMID:14681479
- Cmas: (TS22, RNA in situ) PMID:14681479
- Cmklr1: (TS24, RNA in situ) PMID:9144535; (TS21, RNA in situ) PMID:9144535
- Cngb1: (TS23, RNA in situ) PMID:21267068
- Cnih1: (TS22, RNA in situ) PMID:14681479
- Cnih2: (TS22, RNA in situ) PMID:14681479
- Cnih3: (TS22, RNA in situ) PMID:14681479
- Cnmd: (TS23, RNA in situ) PMID:21267068
- Cnot6: (TS22, RNA in situ) PMID:14681479
- Cnot7: (TS23, RNA in situ) PMID:21267068
- Cntf: (TS22, RNA in situ) PMID:14681479; (TS22, RNA in situ) PMID:17953485
- Col10a1: (TS23, RNA in situ) PMID:21267068
- Col11a1: (TS23, RNA in situ) PMID:21267068; (TS22, RNA in situ) PMID:8563024; 1 more
- Col12a1: (TS20, immunohistochemistry) PMID:8334298
- Col20a1: (TS23, RNA in situ) PMID:21267068
- Col24a1: (TS23, RNA in situ) PMID:12874293; (TS24, RNA in situ) PMID:12874293
- Col27a1: (TS23, RNA in situ) PMID:21267068
- Col2a1: (TS20, RNA in situ) PMID:14516672; (TS20, RNA in situ) PMID:10556064; 9 more
- Col8a1: (TS23, RNA in situ) PMID:21267068
- Col9a1: (TS23, RNA in situ) PMID:21267068
- Col9a3: (TS23, RNA in situ) PMID:21267068
- Colec12: (TS23, RNA in situ) PMID:21267068
- Colgalt1: (TS22, RNA in situ) PMID:14681479
- Colgalt2 (collagen beta(1-O)galactosyltransferase 2): (TS22, RNA in situ) PMID:14681479
- Commd9 (COMM domain containing 9): (TS23, RNA in situ) PMID:21267068
- Comt: (TS22, RNA in situ) PMID:14681479
- Copb1: (TS23, RNA in situ) PMID:21267068
- Copg1: (TS22, RNA in situ) PMID:14681479
- Cops7b: (TS23, RNA in situ) PMID:21267068
- Coq7: (TS22, RNA in situ) PMID:14681479
- Cox5a: (TS22, RNA in situ) PMID:14681479
- Cox5b: (TS22, RNA in situ) PMID:14681479
- Cox5b-ps (cytochrome c oxidase subunit 5B, pseudogene): (TS22, RNA in situ) PMID:14681479
- Cox6a1: (TS22, RNA in situ) PMID:14681479
- Cox6a2: (TS22, RNA in situ) PMID:14681479
- Cox7a2l: (TS22, RNA in situ) PMID:14681479
- Cox7b: (TS22, RNA in situ) PMID:14681479
- Coxfa4 (cytochrome c oxidase associated subunit FA4): (TS22, RNA in situ) PMID:14681479
- Coxfa4l2: (TS22, RNA in situ) PMID:14681479
- Cpb2 (carboxypeptidase B2): (TS22, RNA in situ) PMID:14681479
- Cpd: (TS22, RNA in situ) PMID:14681479
- Cpe: (TS22, RNA in situ) PMID:14681479
- Cpt2: (TS22, RNA in situ) PMID:14681479
- Cpxm1: (TS22, RNA in situ) PMID:14681479
- Cpz: (TS22, RNA in situ) PMID:14681479
- Crabp1: (TS22, RNA in situ) PMID:14681479
- Crat: (TS22, RNA in situ) PMID:14681479
- Crb1: (TS22, RNA in situ) PMID:14681479
- Crispld1: (TS23, RNA in situ) PMID:21267068
- Crlf1: (TS23, RNA in situ) PMID:21267068
- Crtc2 (CREB regulated transcription coactivator 2): (TS22, RNA in situ) PMID:14681479
- Crygd: (TS23, RNA in situ) PMID:21267068
- Csl: (TS22, RNA in situ) PMID:14681479
- Cspg4: (TS23, RNA in situ) PMID:21267068
- Csrp1: (TS23, RNA in situ) PMID:21267068; (TS22, RNA in situ) PMID:14681479
- Cth (cystathionine gamma lyase): (TS23, RNA in situ) PMID:21267068
- Cthrc1: (TS23, RNA in situ) PMID:21267068
- Ctnna1: (TS22, RNA in situ) PMID:14681479
- Ctnna2: (TS22, RNA in situ) PMID:14681479
- Ctnnb1: (TS22, RNA in situ) PMID:14681479; (TS23, RNA in situ) PMID:21267068
- Ctnnbip1: (TS23, RNA in situ) PMID:21267068
- Ctps1: (TS22, RNA in situ) PMID:14681479
- Ctsa: (TS22, RNA in situ) PMID:14681479
- Cul7: (TS23, RNA in situ) PMID:21267068
- Cux1: (TS23, western) PMID:1363085
- Cxcl10: (TS22, RNA in situ) PMID:14681479
- Cyb561d2: (TS23, RNA in situ) PMID:21267068
- Cyb5d2: (TS23, RNA in situ) PMID:21267068
- Cyp24a1: (TS22, RNA in situ) PMID:14681479
- Cyp26a1: (TS22, RNA in situ) PMID:14681479
- Cyp3a11: (TS23, RNA in situ) PMID:21267068; (TS22, RNA in situ) PMID:14681479
- Cyp4f13: (TS22, RNA in situ) PMID:14681479
- Cytl1: (TS23, RNA in situ) PMID:21267068
- D16Ertd472e: (TS22, RNA in situ) PMID:14681479
- Daam2: (TS23, RNA in situ) PMID:21267068
- Dab1: (TS22, RNA in situ) PMID:14681479
- Dad1: (TS22, RNA in situ) PMID:14681479; (TS23, RNA in situ) PMID:21267068
- Dars1: (TS22, RNA in situ) PMID:14681479
- Dbt: (TS22, RNA in situ) PMID:14681479
- Dcbld1: (TS23, RNA in situ) PMID:21267068
- Dchs1: (TS20, RNA in situ) PMID:16059920
- Dct: (TS23, RNA in situ) PMID:21267068; (TS22, RNA in situ) PMID:14681479
- Ddc: (TS22, RNA in situ) PMID:14681479
- Ddost: (TS22, RNA in situ) PMID:14681479
- Ddx3x: (TS22, RNA in situ) PMID:14681479
- Ddx5: (TS22, RNA in situ) PMID:14681479
- Deaf1: (TS23, RNA in situ) PMID:21267068
- Decr1: (TS22, RNA in situ) PMID:14681479
- Dgat2: (TS22, RNA in situ) PMID:14681479
- Dgkg: (TS22, RNA in situ) PMID:14681479
- Dhodh: (TS22, RNA in situ) PMID:14681479
- Dio2: (TS22, RNA in situ) PMID:14681479
- Dip2a: (TS22, RNA in situ) PMID:14681479
- Dipk2a: (TS24, RNA in situ) PMID:18651652; (TS20, RNA in situ) PMID:18651652; 1 more
- Dkk1: (TS23, RNA in situ) PMID:21267068; (TS22, RNA in situ) PMID:14681479
- Dkk3: (TS22, RNA in situ) PMID:14681479; (TS23, RNA in situ) PMID:21267068
- Dkk4 (dickkopf WNT signaling pathway inhibitor 4): (TS22, RNA in situ) PMID:14681479; (TS23, RNA in situ) PMID:21267068
- Dlc1: (TS23, RNA in situ) PMID:21267068
- Dlk1: (TS22, RNA in situ) PMID:14681479
- Dll1: (TS22, RNA in situ) PMID:14681479
- Dlx3: (TS22, RNA in situ) PMID:14681479
- Dlx5: (TS20, RNA in situ) PMID:7907794; (TS22, RNA in situ) PMID:14681479
- Dlx6: (TS22, RNA in situ) PMID:14681479; (TS20, RNA in situ) PMID:7907794
- Dmbx1: (TS22, RNA in situ) PMID:14681479
- Dnajb9: (TS22, RNA in situ) PMID:14681479
- Dnajc18 (DnaJ heat shock protein family (Hsp40) member C18): (TS23, RNA in situ) PMID:21267068
- Dner: (TS23, RNA in situ) PMID:21267068
- Dpf2: (TS22, RNA in situ) PMID:14681479
- Dpm1 (dolichyl-phosphate mannosyltransferase subunit 1, catalytic): (TS22, RNA in situ) PMID:14681479
- Dpysl4: (TS22, RNA in situ) PMID:14681479
- Drd1: (TS22, RNA in situ) PMID:14681479
- Drd2: (TS22, RNA in situ) PMID:14681479
- Drd4: (TS22, RNA in situ) PMID:14681479
- Dusp1: (TS22, RNA in situ) PMID:14681479
- Dusp14: (TS22, RNA in situ) PMID:14681479
- Dusp7: (TS22, RNA in situ) PMID:14681479
- Dusp9: (TS22, RNA in situ) PMID:14681479
- Dvl1: (TS23, RNA in situ) PMID:21267068
- Dvl2: (TS23, RNA in situ) PMID:21267068
- Dvl3: (TS23, RNA in situ) PMID:21267068
- E130006D01Rik: (TS23, RNA in situ) PMID:21267068
- E2f3: (TS22, RNA in situ) PMID:14681479
- E2f4: (TS22, RNA in situ) PMID:14681479
- E330013P04Rik: (TS23, RNA in situ) PMID:21267068
- Ebf1 (early B cell factor 1): (TS20, RNA in situ) PMID:20214815
- Ebi3: (TS23, RNA in situ) PMID:21267068
- Efna1: (TS22, RNA in situ) PMID:14681479
- Efna5: (TS20, RNA in situ) PMID:10781950
- Efnb1: (TS22, RNA in situ) PMID:14681479
- Efnb3: (TS22, RNA in situ) PMID:17953485
- Ehd4: (TS23, RNA in situ) PMID:21267068
- Eif3h: (TS23, RNA in situ) PMID:21267068
- Elf1: (TS22, RNA in situ) PMID:14681479
- Elf4: (TS22, RNA in situ) PMID:14681479
- Elk1: (TS22, RNA in situ) PMID:14681479
- Elk3: (TS22, RNA in situ) PMID:14681479
- Elovl6: (TS22, RNA in situ) PMID:14681479
- Emcn: (TS20, immunohistochemistry) PMID:36965031; (TS27, immunohistochemistry) PMID:36965031; 1 more
- Eme1: (TS23, RNA in situ) PMID:21267068
- Emilin1: (TS21, RNA in situ) PMID:12475644
- Emilin2: (TS17, RNA in situ) PMID:14996434
- Emp3: (TS23, RNA in situ) PMID:21267068
- Enc1: (TS22, RNA in situ) PMID:14681479
- Eno1: (TS22, RNA in situ) PMID:14681479
- Eno2: (TS22, RNA in situ) PMID:14681479
- Enpp2: (TS20, RNA in situ) PMID:17366625; (TS22, RNA in situ) PMID:14681479
- Entpd3: (TS22, RNA in situ) PMID:14681479
- Entpd4: (TS22, RNA in situ) PMID:14681479
- Entpd6: (TS22, RNA in situ) PMID:14681479
- Epcam: (TS22, RNA in situ) PMID:14681479
- Epha3: (TS22, RNA in situ) PMID:14681479
- Epha7: (TS18, RNA in situ) PMID:8750872
- Ephb2: (TS22, RNA in situ) PMID:14681479
- Ephb6: (TS22, RNA in situ) PMID:14681479
- Ephx1: (TS23, RNA in situ) PMID:21267068
- Eprs1: (TS22, RNA in situ) PMID:14681479
- Erg: (TS22, RNA in situ) PMID:14681479; (TS23, RNA in situ) PMID:10704859; 3 more
- Esr1 (estrogen receptor 1 (alpha)): (TS22, RNA in situ) PMID:14681479
- Etfdh: (TS22, RNA in situ) PMID:14681479
- Ets2: (TS22, RNA in situ) PMID:14681479; (TS23, RNA in situ) PMID:21267068
- Etv6: (TS22, RNA in situ) PMID:14681479
- Eva1c: (TS22, RNA in situ) PMID:14681479
- Ext2: (TS22, RNA in situ) PMID:14681479
- Extl1: (TS22, RNA in situ) PMID:14681479
- Extl3: (TS22, RNA in situ) PMID:14681479
- Ezhip: (TS23, RNA in situ) PMID:21267068
- Ezr: (TS22, RNA in situ) PMID:14681479; (TS23, RNA in situ) PMID:21267068
- Fabp3: (TS22, RNA in situ) PMID:14681479
- Fabp5 (fatty acid binding protein 5, epidermal): (TS23, RNA in situ) PMID:21267068
- Fah: (TS22, RNA in situ) PMID:14681479
- Fam114a2: (TS22, RNA in situ) PMID:14681479
- Fam163b: (TS23, RNA in situ) PMID:21267068
- Fam174b: (TS23, RNA in situ) PMID:21267068
- Fap (fibroblast activation protein): (TS23, RNA in situ) PMID:21267068
- Fasn: (TS22, RNA in situ) PMID:14681479
- Fat1: (TS20, RNA in situ) PMID:16059920; (TS23, RNA in situ) PMID:21267068
- Fat3: (TS28, RT-PCR) PMID:31202927; (TS20, RNA in situ) PMID:16059920
- Fat4: (TS20, RNA in situ) PMID:16059920
- Fbln2: (TS21, RNA in situ) PMID:8850569; (TS23, RNA in situ) PMID:21267068
- Fbxo4: (TS23, RNA in situ) PMID:21267068
- Fbxo48: (TS23, RNA in situ) PMID:21267068
- Fcgrt: (TS23, RNA in situ) PMID:21267068
- Fcsk: (TS22, RNA in situ) PMID:14681479
- Fdps: (TS23, RNA in situ) PMID:21267068; (TS22, RNA in situ) PMID:14681479
- Fgd1: (TS23, RNA in situ) PMID:21267068
- Fgf1: (TS22, RNA in situ) PMID:14681479; (TS23, RNA in situ) PMID:21267068
- Fgf12: (TS22, RNA in situ) PMID:16123981; (TS22, RNA in situ) PMID:14681479
- Fgf13: (TS22, RNA in situ) PMID:14681479
- Fgf14: (TS22, RNA in situ) PMID:14681479; (TS22, RNA in situ) PMID:17953485
- Fgf18: (TS22, RNA in situ) PMID:14681479; (TS22, RNA in situ) PMID:16123981
- Fgf2: (TS22, RNA in situ) PMID:14681479
- Fgf20: (TS22, RNA in situ) PMID:14681479
- Fgf21: (TS22, RNA in situ) PMID:14681479
- Fgf8: (TS22, RNA in situ) PMID:14681479
- Fgf9: (TS22, RNA in situ) PMID:14681479
- Fgfbp1: (TS20, immunohistochemistry) PMID:11819092; (TS22, immunohistochemistry) PMID:11819092
- Fgfr1: (TS20, RNA in situ) PMID:1667382; (TS22, RNA in situ) PMID:14681479
- Fgfr2: (TS22, RNA in situ) PMID:14681479; (TS22, RNA in situ) PMID:16123981; 1 more
- Fgfr3 (fibroblast growth factor receptor 3): (TS20, RNA in situ) PMID:10572046; (TS20, RNA in situ) PMID:9032024; 3 more
- Fgfr4: (TS22, RNA in situ) PMID:14681479
- Fgfrl1: (TS23, RNA in situ) PMID:21267068
- Fh1: (TS22, RNA in situ) PMID:14681479
- Fhod3: (TS23, RNA in situ) PMID:21267068
- Fjx1: (TS20, RNA in situ) PMID:16145673; (TS20, RNA in situ) PMID:16059920
- Fkbp7: (TS23, RNA in situ) PMID:21267068
- Fkbp9: (TS23, RNA in situ) PMID:21267068
- Flot1: (TS22, RNA in situ) PMID:14681479
- Fmod: (TS23, RNA in situ) PMID:21267068
- Fn1: (TS23, RNA in situ) PMID:21267068; (TS17, immunohistochemistry) PMID:8937746
- Foxa2: (TS22, RNA in situ) PMID:14681479
- Foxc1: (TS17, knock-in reporter) PMID:9635428; (TS20, knock-in reporter) PMID:9635428
- Foxc2 (forkhead box C2): (TS22, RNA in situ) PMID:10572046
- Foxd1: (TS23, RNA in situ) PMID:21267068; (TS22, RNA in situ) PMID:14681479
- Foxd3: (TS20, RNA in situ) PMID:41155247; (TS22, RNA in situ) PMID:14681479
- Foxf1: (TS20, knock-in reporter) PMID:12711542
- Foxi1: (TS23, RNA in situ) PMID:21267068
- Foxj2 (forkhead box J2): (TS22, RNA in situ) PMID:14681479
- Foxp1: (TS23, RNA in situ) PMID:21267068
- Foxp2 (forkhead box P2): (TS23, RNA in situ) PMID:21267068
- Foxp4: (TS23, RNA in situ) PMID:21267068
- Frat2 (frequently rearranged in advanced T cell lymphomas 2): (TS22, RNA in situ) PMID:14681479; (TS23, RNA in situ) PMID:21267068
- Frk: (TS23, RNA in situ) PMID:21267068
- Frmd8: (TS23, RNA in situ) PMID:21267068
- Fry: (TS23, RNA in situ) PMID:21267068
- Frzb: (TS23, RNA in situ) PMID:21267068; (TS22, RNA in situ) PMID:14681479
- Fst: (TS21, RNA in situ) PMID:7821227; (TS20, RNA in situ) PMID:7821227
- Ftcd: (TS22, RNA in situ) PMID:14681479
- Fuca1: (TS22, RNA in situ) PMID:14681479
- Fyn: (TS22, RNA in situ) PMID:14681479
- Fzd10: (TS22, RNA in situ) PMID:14681479; (TS23, RNA in situ) PMID:21267068
- Fzd4: (TS23, RNA in situ) PMID:21267068; (TS22, RNA in situ) PMID:14681479
- Fzd6: (TS23, RNA in situ) PMID:21267068; (TS22, RNA in situ) PMID:14681479
- Fzd7: (TS22, RNA in situ) PMID:14681479; (TS23, RNA in situ) PMID:21267068
- Fzd9: (TS23, RNA in situ) PMID:21267068
- Fzr1: (TS23, RNA in situ) PMID:21267068
- Gaa: (TS23, RNA in situ) PMID:21267068
- Gabarapl1: (TS23, RNA in situ) PMID:21267068
- Gabrb1: (TS22, RNA in situ) PMID:17953485; (TS22, RNA in situ) PMID:14681479
- Gabre: (TS22, RNA in situ) PMID:14681479
- Gad2: (TS22, RNA in situ) PMID:17953485; (TS22, RNA in situ) PMID:14681479
- Gadd45g: (TS22, RNA in situ) PMID:14681479
- Gale (galactose-4-epimerase, UDP): (TS23, RNA in situ) PMID:21267068; (TS22, RNA in situ) PMID:14681479
- Galk1 (galactokinase 1): (TS22, RNA in situ) PMID:14681479
- Galnt1: (TS22, RNA in situ) PMID:14681479
- Galnt17: (TS22, RNA in situ) PMID:14681479
- Galnt18: (TS22, RNA in situ) PMID:14681479; (TS23, RNA in situ) PMID:21267068

Structure: axial skeleton
Identifier: EMAPA:17214
Parent terms: part of skeleton
Child terms with annotated genes: axial skeleton cervical region (108); axial skeleton lumbar region (91); sclerotome condensation (6); axial skeleton thoracic region (927); axial skeleton sacral region (72); axial skeleton tail region (194); vertebral cartilage condensation (347); vertebral pre-cartilage condensation (111); vertebra (200); vertebral column (2); intervertebral joint (236)
